GO term: malonyl-CoA synthetase activity
Species: Sus scrofa
Database: Gene Ontology annotations
Description: Catalysis of the reaction: malonate + ATP + coenzyme A = malonyl-CoA + AMP + diphosphate.
Identifier: GO:0090409
Parent terms: is a CoA-ligase activity
Aspect: molecular function
Evidence codes: IEA electronic annotation

Genes annotated directly (1):
- ACSF3 (acyl-CoA synthetase family member 3): enables, IEA
